# NKX6-1 (NK6 homeobox 1)

Organism: Homo sapiens
Source: ChEA3 tissue library, other lower GI
Content: genes co-expressed with the factor in samples of this tissue

Co-expressed genes (300):
OR5P2, TEX47, PAICSP4, PAX9, ZNF804B, SOX21, LHX8, TMPRSS11A, RP11-424I3.1, SOX2, PPP1R3A, OFD1P4Y, TEX15, AP000857.2, GRHL3, OR5P3, IBSP, OR5E1P, CAPNS2, OR5P4P, DPPA2P1, MTND4LP9, DUTP3, RPL18AP14, TXNP5,
DMRTA2, AGKP1, ANKRD20A10P, IL1RAPL2, HNRNPCP6, CTB-56J15.1, FBN2, GPR87, MTCYBP32, RP11-292B8.2, USP9YP28, ST13P16, LDHAL6DP, RPS3AP42, TATDN2P3, TBX5, CAPNS1P1, RP11-119H12.4, YWHAQP9, VN1R76P, RBM17P3, RP11-656G20.1, RP11-479F13.1, COL21A1, RANP2,
RP11-556O9.3, SLITRK6, DNAJA1P4, PCDH18, TP63, RP11-762B21.5, FAT4, GPR139, NFU1P2, FAT3, IL1RAPL1, OR52E7P, GABRA1, SGCG, FBN1, RBM17P2, PTPRZ1, PSMA6P1, DSEL, TCP11, GLYATL1P2, ZNF804A, RP11-777B9.5, NDUFB4P2, CDY4P,
SDAD1P4, RP11-777B9.1, HINT2P1, OR5P1P, RP1-62D2.4, ZNF385D, GABRA5, TBX18, RP11-232D9.4, OVCH2, MTND6P32, BNC2, CFL1P7, NEUROD4, DRD1, OXGR1, AC002127.2, KRT4, RP11-119H12.3, NWD2, RP11-169K19.1, RP6-60B16.1, CH17-164J11.1, ZMAT4, MAPK10,
BMP15, ST6GALNAC5, RARB, EIF4A1P12, SERPINE4P, RP11-160H12.3, CTD-2339M3.1, FRMPD4, SGO1P1, RP11-111A24.2, RAD51AP2, LRRTM3, AC019070.1, METTL21C, HNRNPA1P72, CTC-830E23.1, SEPTIN14P12, SACS, ARPP21, CNTNAP4, SNX2P2, RP11-87N24.1, RPL17P19, RP11-589M4.4, RP11-311B14.1,
GOT2P1, CTD-2530H12.5, LUZP2, AC098592.7, PDE5A, AC005307.3, KIAA0408, PSMA6P4, SCEL, ZNF285CP, RP11-576C2.1, RP11-673D15.8, RP1-106C24.1, RP11-209D20.2, RP11-269G24.8, IRX2, LSM1P1, ANOS1, HS3ST5, RP11-342L8.2, RPL36AP33, EFL1P1, FAM47A, PAX1, SNRPGP1,
ROR1, CENPUP2, NRXN1, ACTR6P1, ELAVL2, RP11-108M11.3, CTD-2146O16.1, GPR151, PKP1, FOXP2, FAM204CP, R3HDM2P1, SH3GL3, BAG2, TMEM200B, RP11-310H4.6, NEK4P1, H1-6, NDUFB11P1, RPE65, RPL12P24, ST6GALNAC3, RP11-5N19.3, KCND2, MEIS2,
RP11-339A7.1, RP11-526I8.2, COPS8, CTD-3018O17.6, RP11-338O1.3, RPL7P44, RBMS3, UBE2E2, SLC66A2P1, PLAG1, FOXE1, KCNH8, RP11-381E24.4, RP11-328J14.2, RP5-1173P7.1, TULP3, CDK2AP1, PBX1, GFRA1, AC021876.4, RSU1, RP11-753G20.2, MEIS1, PTPN5, KCNT2,
RP11-299L17.1, PTPRD, NETO1, SRY, ALK, GAPDHP55, ANGPT1, SNRPGP12, MTND5P15, HTR1B, CDH26, PFN2, ATP5PBP1, MAGEE2, FBLN5, GAPDHP32, ELF5, RP11-491H9.3, MDGA2, AC133141.1, CADM2, FSTL1, RPS15AP3, TUSC3, AMELX,
PCDHGA11, EIF5A2, IRS4, RPA2P1, RP11-415D17.1, RPL7AP28, HSPB6, PLBD2, RP11-618N24.1, RAB23, MTND1P6, SHC3, FAXC, FERMT2, VASN, PCDHGA2, SCN8A, MYO16, TMEFF2, RP11-667M19.9, RP11-261B23.2, MTCYBP2, RP11-351O1.3, SLC1A5, TXNDC12,
GOLGA8F, FAM180A, RBM17P1, RP11-459D20.1, FBXL7, INA, KLF12, PGAM1P9, CDK6, HS6ST2, FADS1, SLC16A2, PDGFRB, RPL7AP30, BNC1, RP11-638L3.2, RPL13AP5, FAM167A, TMEM35A, ZNF281, RP11-167P22.4, MARCKS, NOC2LP1, TGFBI, RP11-51L5.5,
HAUS1P3, RASL11B, EGFEM1P, DPYSL2, RPL23AP33, PCDHGB7, RBPJ, CDH10, JAKMIP2, RP11-114M5.1, OR6A2, KLHL10, FAM124A, CNRIP1, CALD1, ALDH1L2, TMEM237, GABRB1, COX6CP10, SGCE, PATE3, RP11-395M19.1, CEND1, HIGD1AP17, MSANTD3
